Gene set: Western equine encephalitis
Species: Homo sapiens
Database: Enrichr library Rare Diseases AutoRIF ARCHS4 Predictions
Set type: genes associated with a disease
Resource: https://amp.pharm.mssm.edu/geneshot/

Genes (200):
SERPIND1, F5, CPB2, ABCG8, ABCA2, PON1, ITIH2, C6, ADH4, CYP2C8, MBL2, F7, ASPDH, ASGR2, HGFAC, HAO1, SLC25A18, C3P1, RGN, G6PC1, SDS, RBP4, HSD17B6, FTCD, UGT2B7,
MTND4P20, ORM2, SERPINC1, IGFALS, C2orf72, TDO2, A1CF, CYP4A11, ITIH4, F9, CYP2E1, UGT1A1, CFB, CFHR3, ADH6, SLCO1B1, HPR, C4A, ORM1, C4B_2, CFHR5, AGT, LPA, AKR1C4, PROC,
CYP4A22, CNP, ARG1, PLEKHB1, TPPP, SERPINF2, FGG, CES1, ABCG5, CYP2A6, TFR2, BHMT, SERPINA4, C9, SLC38A3, APOC2, PC, ALDH1L1, SERPINA3, PGLYRP2, FGL1, FGB, ABCC6, SARDH, RP5-966M1.6,
RDH16, HPX, APOC1, ERMN, VTN, SLC25A47, C4B, FGA, OGDHL, C5, PLP1, SULT2A1, CYP2C9, HAPLN2, SLC22A1, CHRD, F2, MLXIPL, C2, MST1, UGT1A3, AMBP, HP, ANGPTL3, SEC16B,
SERPINA11, GCKR, TMEM235, PIPOX, GJB1, ACOT12, A1BG, AGXT2, SERPINA1, ABCB4, ADH1C, ABCB11, C4BPA, CFH, DMGDH, CFHR1, HRG, ACSM2A, SLC2A2, ITIH3, ASGR1, ANG, GYS2, OTC, AFM,
GLYAT, ACSM5, UGT2B10, AMDHD1, C8A, FMO3, HAO2, ETNK2, APCS, HNF4A, GBP7, GNMT, TAT, SEPTIN4, ACSM2B, HPD, CFHR2, ALDH4A1, SLC22A7, SLC10A1, CP, GC, FCN2, CFHR4, MOG,
CYP2B6, APOC3, CPN2, MAT1A, PLG, LRG1, PRODH2, ALB, PCSK6, F12, F13B, APOF, C8B, AOX1, INHBC, HPN, HGD, EHHADH, FMO5, UGT2B4, PAH, APOA5, AGXT, EPHX1, APOH,
TMT1A, KNG1, CYP2D6, ADH1A, C3, RP4-608O15.3, BHMT2, SERPINA5, CYP8B1, UROC1, APOC4-APOC2, SERPINA10, SERPINA7, F11, MASP2, NR1I2, ITIH1, SAA4, UGT1A4, TMPRSS6, GATM, SLC27A2, PLGLB2, BAAT, DPYS
